regulation of cellular response to hypoxia (GO:1900037)
Homo sapiens, miEAA, GO Annotations indirect mature

microRNAs (106):
hsa-miR-101-3p, hsa-miR-10a-5p, hsa-miR-122-5p, hsa-miR-1229-3p, hsa-miR-124-3p, hsa-miR-1248, hsa-miR-1277-5p, hsa-miR-128-3p, hsa-miR-1285-3p, hsa-miR-1303, hsa-miR-1304-3p, hsa-miR-135a-5p, hsa-miR-138-5p, hsa-miR-139-5p, hsa-miR-142-3p, hsa-miR-144-5p, hsa-miR-155-5p, hsa-miR-183-5p, hsa-miR-186-5p, hsa-miR-190a-3p, hsa-miR-192-3p, hsa-miR-193b-5p, hsa-miR-196a-3p, hsa-miR-196a-5p, hsa-miR-196b-5p,
hsa-miR-200b-3p, hsa-miR-200c-3p, hsa-miR-203a-3p, hsa-miR-21-5p, hsa-miR-218-5p, hsa-miR-221-3p, hsa-miR-2276-3p, hsa-miR-23b-3p, hsa-miR-24-3p, hsa-miR-29a-3p, hsa-miR-29b-3p, hsa-miR-29c-3p, hsa-miR-302a-5p, hsa-miR-3065-3p, hsa-miR-30a-5p, hsa-miR-30b-5p, hsa-miR-30c-5p, hsa-miR-30d-5p, hsa-miR-30e-5p, hsa-miR-3152-3p, hsa-miR-3187-5p, hsa-miR-320b, hsa-miR-3672, hsa-miR-371a-5p, hsa-miR-371b-5p,
hsa-miR-372-5p, hsa-miR-373-5p, hsa-miR-379-3p, hsa-miR-380-3p, hsa-miR-383-3p, hsa-miR-3976, hsa-miR-411-3p, hsa-miR-4282, hsa-miR-4297, hsa-miR-4455, hsa-miR-4485-5p, hsa-miR-4495, hsa-miR-4524b-3p, hsa-miR-4662a-5p, hsa-miR-4789-5p, hsa-miR-4797-5p, hsa-miR-483-5p, hsa-miR-484, hsa-miR-496, hsa-miR-5007-3p, hsa-miR-5011-5p, hsa-miR-508-5p, hsa-miR-510-5p, hsa-miR-511-3p, hsa-miR-512-5p,
hsa-miR-515-5p, hsa-miR-5189-5p, hsa-miR-519d-5p, hsa-miR-519e-5p, hsa-miR-532-5p, hsa-miR-5581-5p, hsa-miR-5695, hsa-miR-574-5p, hsa-miR-612, hsa-miR-615-3p, hsa-miR-616-5p, hsa-miR-625-3p, hsa-miR-633, hsa-miR-6512-3p, hsa-miR-661, hsa-miR-6720-5p, hsa-miR-6736-3p, hsa-miR-6787-3p, hsa-miR-6802-3p, hsa-miR-6849-3p, hsa-miR-6860, hsa-miR-6864-3p, hsa-miR-6867-5p, hsa-miR-6880-3p, hsa-miR-6890-3p,
hsa-miR-759, hsa-miR-766-3p, hsa-miR-767-5p, hsa-miR-873-3p, hsa-miR-92a-3p, hsa-miR-939-3p
